# cysteine-type endopeptidase inhibitor activity involved in apoptotic process (GO:0043027)

Organism: Rattus norvegicus
Source: miEAA, GO Annotations indirect mature

microRNAs (1):
- rno-miR-98-5p
